protein targeting to ER (GO:0045047)
Drosophila melanogaster, FlyEnrichr library GO Biological Process GeneRIF

Set type: genes linked to the term through PubMed papers that mention both

Genes (13):
- 192347
- atl (atlastin)
- htt (huntingtin)
- MCU (Mitochondrial calcium uniporter)
- Miro (Mitochondrial Rho)
- polo (polo)
- smo (smoothened)
- spen (split ends)
- stac (staccato)
- tgo (tango)
- wg (wingless)
- wls (wntless)
- Yif1 (Yip1-interacting factor 1)
